# adar

Organism: Homo sapiens
Source: Harmonizome dataset GeneRIF Biological Term Annotations
Set type: biological term
Association: gene-biological term associations from literature-supported statements describing functions of genes
Measurement: association by literature curation

adenosine deaminase, RNA-specific. This gene encodes the enzyme responsible for RNA editing by site-specific deamination of adenosines. This enzyme destabilizes double-stranded RNA through conversion of adenosine to inosine. Mutations in this gene have been associated with dyschromatosis symmetrica hereditaria. Alternative splicing results in multiple transcript variants. [provided by RefSeq, Jul 2010] (NCBI Entrez Gene Database, 103)

Genes (2):
- ADAR (adenosine deaminase RNA specific)
- ADARB1 (adenosine deaminase RNA specific B1)
